Gene list: regulation of receptor internalization
Species: Homo sapiens
Database: Harmonizome dataset GO Biological Process Annotations 2023
Description: Any process that modulates the frequency, rate or extent of receptor internalization. (Gene Ontology, GO_0002090)
Link: http://amigo.geneontology.org/amigo/term/GO_0002090
Set type: biological process
Association: gene-biological process associations from curated gene annotations
Measurement: association by literature curation

Genes (37):
- CD63 (CD63 molecule)
- INSR (insulin receptor)
- ATAD1 (ATPase family AAA domain containing 1)
- FLOT1 (flotillin 1)
- RSPO1 (R-spondin 1)
- ANKRD13D (ankyrin repeat domain 13D)
- RIN3 (Ras and Rab interactor 3)
- MKLN1 (muskelin 1)
- DLG4 (discs large MAGUK scaffold protein 4)
- ARRB1 (arrestin beta 1)
- ATXN2 (ataxin 2)
- FMR1 (fragile X messenger ribonucleoprotein 1)
- ARRB2 (arrestin beta 2)
- LRPAP1 (LDL receptor related protein associated protein 1)
- CCL14 (C-C motif chemokine ligand 14)
- ANKRD13B (ankyrin repeat domain 13B)
- NTF3 (neurotrophin 3)
- WNT3A (Wnt family member 3A)
- MAGI2 (membrane associated guanylate kinase, WW and PDZ domain containing 2)
- SFRP4 (secreted frizzled related protein 4)
- PCSK9 (proprotein convertase subtilisin/kexin type 9)
- TBC1D5 (TBC1 domain family member 5)
- WDR54 (WD repeat domain 54)
- SELE (selectin E)
- VEGFA (vascular endothelial growth factor A)
- PICK1 (protein interacting with PRKCA 1)
- GH1 (growth hormone 1)
- EGF (epidermal growth factor)
- ANKRD13A (ankyrin repeat domain 13A)
- SDCBP (syndecan binding protein)
- ARF1 (ARF GTPase 1)
- MTMR2 (myotubularin related protein 2)
- AHI1 (Abelson helper integration site 1)
- ANGPT1 (angiopoietin 1)
- DKK1 (dickkopf Wnt signaling pathway inhibitor 1)
- GREM1 (gremlin 1, DAN family BMP antagonist)
- ANXA2 (annexin A2)
